Organism: Mus musculus
Source: Mouse Genome Informatics, Mammalian Phenotype annotations of single-gene genotypes

Genes whose perturbation gives this phenotype (7):
- Tbx15 (T-box 15): Tbx15<tm1Akis>/Tbx15<tm1Akis> PMID:15652702; Tbx15<de-H>/Tbx15<de-H> PMID:15728667
- Hoxd3 (homeobox D3): Hoxd3<tm2Mrc>/Hoxd3<tm3(Hoxa3)Mrc> PMID:10688203
- Pcgf2 (polycomb group ring finger 2): Pcgf2<tm1Hko>/Pcgf2<tm1Hko> PMID:8625838
- Mtf2 (metal response element binding transcription factor 2): Mtf2<Gt(U3Betageo)1Ruiz>/Mtf2<Gt(U3Betageo)1Ruiz> PMID:21059868; Mtf2<tm1.1Hko>/Mtf2<tm1.1Hko> PMID:21059868
- Nkx3-2 (NK3 homeobox 2): Nkx3-2<tm1Tno>/Nkx3-2<tm1Tno> PMID:10886375
- Hoxd4 (homeobox D4): Hoxd4<tm1Bhr>/Hoxd4<tm1Bhr> PMID:7750651
- T (brachyury, T-box transcription factor T): T<c>/T<+> PMID:5906493

Further genes annotated to more specific terms (11):
Cdk10 Hoxb3 Hoxd1 Hyal2 Pax1 Phc2 Rai1 Rara Rarb Rarg Shh

Phenotype: abnormal odontoid process morphology
any structural anomaly of the large protuberance that projects upward from the cervical axis, around which the cervical atlas rotates
Identifier: MP:0004659
Synonyms: abnormal dens morphology; abnormal odontoid peg morphology
Parent terms: is a abnormal cervical axis morphology
Child terms with annotated genes: fusion of atlas and odontoid process (10); absent odontoid process (3)
